Organism: Homo sapiens
Source: ChEA3 tissue library, urinary
Content: genes co-expressed with the factor in samples of this tissue

Co-expressed genes (300):
RPAP3, ARL5B, SIKE1, PRPF40A, ZNF146, ZNF138, XRCC5, NOL11, PPAT, MIS18BP1, CCNJ, RBM27, HNRNPR, KIAA1586, LRRC40, SYNCRIP, TFAM, VTA1, NUP54, SRSF3, RAD21, DESI2, PLEKHA8, RIOK2, NEDD1,
DBF4, NUDT21, HNRNPC, MTF2, PSMD12, MSH6, ASF1A, RNF138, ZBTB33, SMARCAD1, DIMT1, PPP4R2, CBX3, MIS12, ZWILCH, KIF2A, G2E3, TMX1, MSH2, DDX20, KRR1, ALKBH8, WDR75, PPP1CC, KLHL23,
OLA1, TAF2, ABCE1, NRAS, NOC3L, PIBF1, COIL, EXOC5, TTK, MAD2L1, RAD51AP1, TAF9B, DHX9, ANKRD49, G3BP1, PUS7, TOPBP1, TMPO, BCLAF1, TDG, CDC23, GPR180, CKAP2, CSE1L, RSL1D1,
MTNAP1, NUP160, NUFIP1, DENR, ZBTB24, IPO7, HDAC2, IREB2, WDHD1, SKA2, HAUS6, SMARCA5, TRUB1, HLTF, COMMD2, MAP3K7, TDP1, C18orf54, KIF11, U2SURP, TEX10, IQCB1, PRRC1, DDIAS, POLR2B,
MCMBP, ENAH, DHX15, EIF3E, CCDC43, GTF3C3, CDK1, TMEM237, ZBTB6, NUP50, BUB1B, LRCH2, KIF15, RAD54B, EXOSC9, SRP9, SNRNP48, SMC3, EIF1AX, SPAST, RBM12, KIF20B, VRK1, PHF6, SENP1,
ZBED8L, FIGNL1, NCBP1, NDC1, RPRD1A, TOP2A, MARCHF7, MASTL, RLIG1, CRNKL1, CCNA2, RAN, TXNDC16, NAP1L1, TGDS, DIS3, NUSAP1, SMC2, ZNF286A, POLR1F, SLC39A10, DTL, BRIX1, KDM1A, PLK4,
SRP72, CKAP5, CCDC117, WDR43, PRKD3, CBFB, PAICS, NUP205, ZFP1, CENPQ, HSF2, C10orf88, HEATR6, RARS2, RBAK, EIF3M, C4orf46, MZT1, BORA, TRMT5, MAK16, DNA2, ELMOD2, CCT6A, TNPO1,
XRN2, PRIM1, SCML2, DCLRE1A, CDC7, TRIM37, NUDCD1, ARMCX5, LBR, ZBTB34, CEP57, ZNF184, ASNSD1, WDR3, ARHGAP19, TXLNG, CTDSPL2, JADE3, DSCC1, SLC36A4, MORF4L2, MAGOHB, CAPRIN1, SUPT16H, YTHDF2,
YME1L1, KPNA2, WDR36, NAE1, KIF18A, ERCC6L, SMARCE1, PPIL1, SLC16A1, MRPL3, SET, USP1, AP3M1, LIN9, DNM1L, DEPDC1, ZW10, KPNA3, TARS1, SERBP1, UBTD2, LARS1, PAPOLA, NCAPG, QSER1,
TCERG1, HMG20A, PTGES3, VBP1, SRPK1, GNL2, EIF2S1, BUB1, NPM1, CBLL1, CHML, RFC5, POLE2, ATF1, SLF1, HMMR, TGS1, NAA15, CCT4, BLM, DDX21, ASB7, MTREX, MCM6, SUB1,
SSB, ZFR, WDCP, HSDL1, SCFD1, KIF5B, ZNF644, ZNF449, GTPBP4, GLO1, NCAPG2, CENPH, CHEK1, SUMO2, SMC4, DCTN4, HBS1L, ALG6, C18ORF21, PAQR3, CSTF3, STK26, CDCA7, NOLC1, HACD3,
WBP11, IPO11, COPS2, AMMECR1, PSMD10, UBA2, CDCA7L, UTP23, CIP2A, PCNP, AGTPBP1, THAP12, CNOT7, FBXO5, DCK, ERGIC2, HMGN1, SIX4, FAM217B, IGF2BP3, DHX36, E2F6, MRPL50, IARS1, LTV1

Transcription factor: ZNF92 (zinc finger protein 92)
